Relations of Homo sapiens ANKRD6 in curated interaction databases, through Pathway Commons

ANKRD6 interacts with AXIN2 (BioGRID/HPRD) [PMID 12183362]; CSNK1E (BioGRID/HPRD) [PMID 12183362]; GSK3B (BioGRID) [PMID 12183362]; RAB5IF (IntAct) [PMID 17353931]; RIPK4 (IntAct) [PMID 35914814]; UCHL1 (BioGRID) [PMID 32120844]; WWOX (IntAct) [PMID 25678599].